ZNF71 (zinc finger protein 71)
Homo sapiens, ChEA3 tissue library, innate immunity

Content: genes co-expressed with the factor in samples of this tissue

Co-expressed genes (300):
TPM3P6, RP11-366M4.15, RPL21P28, CDH12P2, DPY19L2P1, WHR1, PDZK1P1, OR8B2, RP11-368M16.3, TREX2, PTTG2, CLEC18A, ERICH5, B3GALT6, DAPK3, RP11-798K23.5, CENPVL1, RP11-141O19.1, PITPNC1, CARD18, RP11-471L13.3, RP5-827A12.2, LGI4, ZNF34, ERVV-2,
CTC-329H14.1, CHAT, RP11-169K19.1, MS4A8, RARRES2P10, AC006499.3, LL22NC03-84E4.13, ZNF133, AF121897.4, YWHAEP3, ZNF652P1, KRT18P40, RP11-810H18.1, OR1N2, COX5BP8, RP11-57C19.6, RP11-98H4.4, CTD-2272D18.2, AC125238.3, RP11-928F19.3, AC007327.6, AC018442.1, RP11-613H2.1, BNIP3P10, UBE2V2P2,
C11orf16, CTD-2345M20.2, RP11-120I21.3, RP11-556O9.4, OR11J5P, OGFOD3, KCNJ18, TAS2R40, DNAJC19P4, RANP8, RPS21P1, STX8P1, RP11-813P10.1, RP11-32P22.1, TMEM234, RPL12P11, NAXD, RP11-294C11.10, RP11-627K11.3, RP11-90P5.1, CT476828.11, CT476828.22, CYCSP42, PPY, HSPE1P11,
RP11-819M15.1, TRBV8-2, PPP1R12BP1, RAMAC, TAS2R31, ARFGAP2, ART2P, HMGN2P11, B3GNT9, LAMTOR5P1, PRR5L, AC245100.1, SPATA2L, TRGJP1, TM2D2, E4F1, GLUD1P2, GUCA1B, RP1-228P16.7, RP11-324J13.3, KRT8P44, MCRIP1, ARL16, GS1-257G1.1, SRP68P2,
ZNF579, FDPSP7, RAB41, LENG1, UBOX5, BTF3P13, LYSMD1, CTB-31N19.2, ELMO3, RHBDD3, DTX1, NUTM2HP, KRT8P26, ILKAP, LHX6, GTF2IP23, NHLRC1, PSMC1P9, RP11-101E5.7, FBXO27, DVL1, HDAC11, RP11-466C23.5, GAMT, FAM50A,
HSD17B1, SERPINA5, MTCO3P43, IGHV3OR16-8, RPL7P61, CCDC197, HRAS, XCR1, RP11-325L12.3, RPL23AP46, AF186192.5, CTD-2323K18.2, KRTDAP, MTND4P26, RP11-480G7.2, MTND4LP1, TENT5B, PUF60, RP1-149A16.16, DNASE1L2, ZNHIT2, ALKBH2, IGHV3-57, OR2H4P, RP1-197J16.1,
MTND3P10, RP5-967N21.7, AMELX, ATP6V0E1P3, PSTK, RP11-511B7.1, SPDYE14, ACTRT1, RP11-73E17.3, RP11-428G5.4, SFRP5, MTND4LP22, MTND2P2, RP13-88F20.1, SPOUT1, TRAJ3, TRAJ4, RP11-81H14.4, RP11-111F5.6, MOB2, C1orf87, ZNF730, MTND1P32, RP13-638C3.6, FZR1,
RPL23AP92, NF1P11, RP11-812E19.9, RP11-304C12.4, MSX2P1, AC008850.3, SLC6A19, MTND4LP14, CYP4Z2P, SPDYE8, OMP, FLYWCH2, RPL13P4, ZNF534, OR2AG2, CERS4, RPL9P2, AC073410.1, IGHV3-71, TVP23BP1, COX6CP14, LCAT, RP11-815I9.5, OR1J1, NF1P6,
FSCN2, TRMT2A, MTCYBP3, RRP1, RPS4XP10, MAP2K1P1, MARK2P9, APBA3, RP11-90O23.1, AK3P3, EXOSC3, CUBNP3, RPL17P26, RP4-566D2.1, CTD-2244C20.1, CCDC12, TRNAU1AP, HMGN1P36, RP11-874G11.1, PNMA6A, ARFGAP1, TAFA1, ZSCAN9, GZMH, XXBAC-B562F10.11,
TMEM222, FAM86C2P, SNRPEP5, AC098614.1, RP11-529H20.3, FOLR2, UBE2J2, CYB561, MTND4P9, FBXL22, IGBP1P4, SERTAD1, TRGV1, SMIM10L1, SLC25A1P5, INTS11, PACRG, RP11-486O13.3, TPRA1, LUC7L, MED10, IGKV3D-7, MTND5P26, RP9, SCX,
CPA6, TEN1, SMC1B, FAM161B, RP11-801G16.2, GSTM3, RNF25, RAD51AP1P1, OSGIN1, AC064850.4, PDRG1, OLIG3, ERVFRD-3, BUB1B-PAK6, GAPDHP39, MNMIP1, RALA, C1orf216, ARFRP1, ACTG1P14, LY6G5C, NCS1, PMF1-BGLAP, APTX, RBM42,
GADD45GIP1, GTF2IRD1, YWHAZP4, RPS20P4, TRAJ33, PRF1, MTND2P32, CCDC157, MROH5, EGLN2, SLC39A5, CNTN6, KCNN4, DUX4L27, CCM2, BMP2KL, CFD, NRF1, CD99, ZFYVE28, TIGD5, TMEM191A, DECR2, CD320, USE1
